Set: pectus carinatum
Species: Homo sapiens
Database: Harmonizome dataset HPO Gene-Disease Associations
Description: A deformity of the chest caused by overgrowth of the ribs and characterized by protrusion of the sternum. (Human Phenotype Ontology, HP_0000768)
Link: http://compbio.charite.de/hpoweb/showterm?id=HP:0000768
Set type: phenotype
Association: gene-phenotype associations by mapping disease genes to disease phenotypes
Measurement: association by data aggregation

Genes (76):
A2ML1, AGA, ATP7A, B3GAT3, BMP1, BMP2, BRAF, CBS, CHRM3, COL11A2, COL1A1, COL2A1, COL5A1, COL5A2, DYM, EVC, EVC2, FBN1, FBN2, FLNB, G6PC3, GNPTG, GORAB, GUSB, HBA1,
HBA2, HRAS, HSPG2, IHH, KAT6B, KRAS, MAN2B1, MEGF8, NALCN, NEU1, NF1, NOTCH2, NRAS, ORC1, PIEZO2, PLOD2, PPIB, PTF1A, PTPN11, PYCR1, RAB33B, RAB3GAP2, RAF1, RIT1, RMRP,
ROR2, RPS6KA3, SBDS, SIL1, SKI, SLC2A10, SMS, SOS1, SP7, TBX3, TGFBR1, TGFBR2, THRB, TNFRSF11B, TNNT1, TRPS1, TRPV4, UPF3B, VIPAS39, VPS33B, VPS37A, WNT5A, WNT7A, XYLT1, ZDHHC9,
ZEB2
